# TFAP2D (transcription factor AP-2 delta)

Organism: Homo sapiens
Source: ChEA3 tissue library, skin
Content: genes co-expressed with the factor in samples of this tissue

Co-expressed genes (300):
OR6K2, OR52M1, OR5D14, OR51G2, REXO1L2P, USP17L19, USP17L12, RP11-200A13.3, TAAR1, MRGPRG, RP11-69H14.9, USP17L21, SLC9B1P3, OR6M3P, RP3-437C15.2, RP11-451H23.2, BNIP3P36, OR51A6P, AC136352.2, FAM231A, SCGB1D5P, AP000435.3, AC006499.4, BNIP3P30, NIPA2P1,
NIPA2P5, RP11-735A19.2, OR2AJ1, NOS2P1, RP11-356C4.6, TRIM51HP, VN2R10P, GGTLC3, GS1-590J6.2, RP11-81M19.1, NOS2P2, OR10T1P, PPP1R26P2, CICP2, OR1N2, GGTLC2, RP11-393K19.1, RP11-129H15.4, GGTLC1, NTF6G, SOCS5P2, APOA5, RP11-339F13.2, CTD-2022H16.3, SLC32A1,
RP11-44K6.5, FAM90A17, AC020915.2, RP4-730D4.1, OR2AG1, OR5H15, CYP2D6, PHKG1P2, MRPS17P9, ART1, SOCS5P1, RP13-75G22.1, AC073135.3, RP11-44F21.4, RP11-626K17.5, RP11-382B18.3, LHFPL7, RP11-637O19.3, AC080125.1, AC139712.2, CICP9, GMCL1P2, TRIM43CP, GPR148, PRELID3BP6,
PCDHA14, RP13-395E19.2, KRT18P29, USP17L15, RP11-395L14.13, CSPG4P13, PMM2P1, KRT18P54, HMGB3P6, RP11-616L12.4, GPR25, SLC22A7, RP4-614C10.4, ABHD17AP4, GPRASP3P1, DYNC1I2P1, CDC37P1, OSBPL9P4, NDUFAF4P1, SBF1P1, RP11-373N24.2, SPATA31E1, RP11-227D13.2, HTR3E, RP11-173G21.1,
NLRP6, KRT8P35, MRGPRE, PRAMEF14, MROH3P, RP11-147L13.7, OR11I1P, SCRT2, RP5-981L23.2, AGRP, GRK1, RP11-313I2.13, RP11-101B14.1, DNAJA1P1, RP11-433C9.3, AC009948.7, EIF4BP3, GGT3P, GGTLC5P, ABHD17AP6, GGT1, DUSP8P1, ZNF705A, ADGRB1, RP1-180M12.1,
CICP13, USP17L22, KHSRPP1, KRT8P38, CA15P2, RP11-757F18.3, ZAN, RP11-73B2.6, USP17L20, TPBGL, PCDHB8, VWA2, GRID2IP, RP4-592A1.2, HNRNPA1P10, SIRPAP1, DPRXP7, RP11-529J17.1, AC005539.2, GCM2, ADGRF3, CTD-2272D18.2, RP11-284B18.3, HK2P1, USP24P1,
C19orf67, TUBB8P9, RP11-443I9.1, USP17L16P, EGLN1P1, SETP20, ELOA3BP, SSTR3, DUX4, OR2B2, TDRD5, OR2AG2, RAB1C, SCN10A, RP4-560B9.4, RPS3AP25, KIR2DL3, RP11-248C1.3, FOXI3, ANP32BP1, RP11-758I14.2, CH17-140K24.8, HNRNPA1P7, DGKZP1, MTATP6P7,
RP11-359B20.1, TUBB8P4, LDC1P, POM121L6P, CTD-3006G17.2, RP5-837M10.1, ABCB11, IHO1, KRT17P3, OTOG, CCKBR, ZNF209P, C16orf82, LETM1P2, PHF24, MAGED4, ZNF727, FBN3, GRM1, EPO, AC139103.1, SMARCE1P3, RP11-530N7.2, AHCYP2, CPNE6,
STAC2, ARF4P3, CTD-3214H19.4, ADAMTS7P3, PLEKHA7, FOLH1B, DOC2GP, RP11-527L4.9, SOX18, MYH6, ESRRAP2, MAP1LC3C, RP11-76H14.2, RACK1, SLC25A45, MUC22, ADAMTS17, WFIKKN2, STYXL2, ZNF541, CTD-2319I12.10, LARP1BP1, PAQR5, CRYBA1, KRTAP10-4,
BPIFA3, GPHA2, NOP56, SFRP5, RP11-302K17.3, KRT8P47, GABRR2, BRAT1, LHFPL1, ZNF263, EIF1P3, REM1, TMEM25, SPPL2B, KRT8P36, DDX11L10, GAS2, KRT18P5, RP1-21O18.3, ESPNP, CROCCP4, KRT18P52, RP11-241J12.1, RP11-12M9.3, KRT18P4,
CIMIP2C, GPBAR1, RP11-701H24.9, PRSS51, RP11-214J9.1, SETD9, RPL7P15, AL358852.1, ANKRD30BP3, SUPT20HL1, SLC6A12, VTA1P1, GOLGA8G, FAAH, RBMS2P1, MPPED1, RP11-350E12.5, KRTAP5-11, KCNJ4, RP11-566K19.5, AC005534.6, ARR3, CHGA, RP11-262M14.2, USP17L9P,
RP11-38O23.4, GTF2IP5, CALCB, AP000721.4, TPO, CICP27, CYP4F29P, YPEL5P2, CSRNP3, MFSD6L, TSPEAR, RPS6P22, DDX39B, WBP1, RP11-397G17.1, LRRN4, UGT1A8, FXYD1, ODF4, AC018463.4, OSTCP2, HOXC5, ZNG1C, UBE2Q2P16, ABCC12
